epinephrine binding
Danio rerio, Gene Ontology annotations

Binding to epinephrine, a hormone produced by the medulla of the adrenal glands that increases heart activity, improves the power and prolongs the action of muscles, and increases the rate and depth of breathing. It is synthesized by the methylation of norepinephrine.

Identifier: GO:0051379
Synonyms: adrenaline binding
Parent terms: is a hormone binding; is a cation binding; is a catecholamine binding
Aspect: molecular function
Evidence codes: IBA biological aspect of ancestor

Genes annotated directly: enables, IBA (5):
adrb3a, adra2da, adra2db, adra2c, adra2a
